Diphenhydramine
Homo sapiens, Harmonizome dataset CTD Gene-Chemical Interactions

An ether that is the benzhydryl ether of 2-(dimethylamino)ethanol. It is a H1-receptor antagonist used as a antipruritic and antitussive drug. (Chemical Entities of Biological Interest Ontology, CHEBI_4636)

Link: http://ctdbase.org/detail.go?type=chem&acc=D004155
Set type: chemical
Association: gene-chemical associations by manual literature curation
Measurement: association by literature curation

Genes (10):
ATG5, NR1I3, CXCL8, HRH1, BCHE, SLC22A5, IL6, SLC22A1, SLC22A2, SLC22A3
